DMRT1 (doublesex and mab-3 related transcription factor 1)
Homo sapiens, TFLink, small- and large-scale evidence

Targets (5):
EGR1, IDH3B, RBBP4, SFSWAP, TSLIG1
